# Leukotriene metabolism

Organism: Homo sapiens
Source: EHMN, ConsensusPathDB

Genes (102):
- CYP3A7 (cytochrome P450 family 3 subfamily A member 7)
- SLCO1B1 (solute carrier organic anion transporter family member 1B1)
- DHRS4 (dehydrogenase/reductase 4)
- NUP35 (nucleoporin 35)
- ACOT6 (acyl-CoA thioesterase 6)
- NUP155 (nucleoporin 155)
- CYP1B1 (cytochrome P450 family 1 subfamily B member 1)
- ACSL5 (acyl-CoA synthetase long chain family member 5)
- ACSL3 (acyl-CoA synthetase long chain family member 3)
- NUP188 (nucleoporin 188)
- ACAA2 (acetyl-CoA acyltransferase 2)
- BAAT (bile acid-CoA:amino acid N-acyltransferase)
- MGST1 (microsomal glutathione S-transferase 1)
- ACOT8 (acyl-CoA thioesterase 8)
- SETD4 (SET domain containing 4)
- NUP50 (nucleoporin 50)
- SLC27A2 (solute carrier family 27 member 2)
- CYP4X1 (cytochrome P450 family 4 subfamily X member 1)
- CYP1A1 (cytochrome P450 family 1 subfamily A member 1)
- NUP93 (nucleoporin 93)
- CYP2B6 (cytochrome P450 family 2 subfamily B member 6)
- NUP42 (nucleoporin 42)
- CYP3A4 (cytochrome P450 family 3 subfamily A member 4)
- NUP214 (nucleoporin 214)
- GSTZ1 (glutathione S-transferase zeta 1)
- HADHB (hydroxyacyl-CoA dehydrogenase trifunctional multienzyme complex subunit beta)
- RANBP2 (RAN binding protein 2)
- ALDH7A1 (aldehyde dehydrogenase 7 family member A1)
- ALDH1B1 (aldehyde dehydrogenase 1 family member B1)
- CYP2E1 (cytochrome P450 family 2 subfamily E member 1)
- NUP160 (nucleoporin 160)
- NUP54 (nucleoporin 54)
- NUP62 (nucleoporin 62)
- CYP3A7-CYP3A51P (CYP3A7-CYP3A51P readthrough)
- NUP133 (nucleoporin 133)
- ACOX3 (acyl-CoA oxidase 3, pristanoyl)
- CYP2C8 (cytochrome P450 family 2 subfamily C member 8)
- CYP1A2 (cytochrome P450 family 1 subfamily A member 2)
- MGST3 (microsomal glutathione S-transferase 3)
- GSTK1 (glutathione S-transferase kappa 1)
- CYP2D6 (cytochrome P450 family 2 subfamily D member 6 (gene/pseudogene))
- NUP62CL (nucleoporin 62 C-terminal like)
- ACOX1 (acyl-CoA oxidase 1)
- HADHA (hydroxyacyl-CoA dehydrogenase trifunctional multienzyme complex subunit alpha)
- HSD17B4 (hydroxysteroid 17-beta dehydrogenase 4)
- NUP85 (nucleoporin 85)
- CYP19A1 (cytochrome P450 family 19 subfamily A member 1)
- CYP3A43 (cytochrome P450 family 3 subfamily A member 43)
- ALOX5 (arachidonate 5-lipoxygenase)
- CYP4F11 (cytochrome P450 family 4 subfamily F member 11)
- ALDH2 (aldehyde dehydrogenase 2 family member)
- CBR1 (carbonyl reductase 1)
- CBR3 (carbonyl reductase 3)
- NUP210 (nucleoporin 210)
- CYP2S1 (cytochrome P450 family 2 subfamily S member 1)
- CYP3A5 (cytochrome P450 family 3 subfamily A member 5)
- ACOT7 (acyl-CoA thioesterase 7)
- CYP4B1 (cytochrome P450 family 4 subfamily B member 1)
- CYP2C9 (cytochrome P450 family 2 subfamily C member 9)
- NUP37 (nucleoporin 37)
- ADHFE1 (alcohol dehydrogenase iron containing 1)
- CYP2A6 (cytochrome P450 family 2 subfamily A member 6)
- ACSL1 (acyl-CoA synthetase long chain family member 1)
- CYP2A13 (cytochrome P450 family 2 subfamily A member 13)
- CYP2J2 (cytochrome P450 family 2 subfamily J member 2)
- CYP4Z1 (cytochrome P450 family 4 subfamily Z member 1)
- HSD17B10 (hydroxysteroid 17-beta dehydrogenase 10)
- NUP153 (nucleoporin 153)
- HADH (hydroxyacyl-CoA dehydrogenase)
- NUP205 (nucleoporin 205)
- NAA10 (N-alpha-acetyltransferase 10, NatA catalytic subunit)
- CYP4F22 (cytochrome P450 family 4 subfamily F member 22)
- ACAA1 (acetyl-CoA acyltransferase 1)
- CYP4F2 (cytochrome P450 family 4 subfamily F member 2)
- CYP2C18 (cytochrome P450 family 2 subfamily C member 18)
- CYP4F12 (cytochrome P450 family 4 subfamily F member 12)
- ALDH9A1 (aldehyde dehydrogenase 9 family member A1)
- ALDH3A2 (aldehyde dehydrogenase 3 family member A2)
- MGST2 (microsomal glutathione S-transferase 2)
- NUP98 (nucleoporin 98 and 96 precursor)
- CYP2F1 (cytochrome P450 family 2 subfamily F member 1)
- ECI2 (enoyl-CoA delta isomerase 2)
- ACSL6 (acyl-CoA synthetase long chain family member 6)
- NUP88 (nucleoporin 88)
- ACOT4 (acyl-CoA thioesterase 4)
- DECR2 (2,4-dienoyl-CoA reductase 2)
- NUP107 (nucleoporin 107)
- CYP4F3 (cytochrome P450 family 4 subfamily F member 3)
- DPEP1 (dipeptidase 1)
- SLCO1B3 (solute carrier organic anion transporter family member 1B3)
- EHHADH (enoyl-CoA hydratase and 3-hydroxyacyl CoA dehydrogenase)
- CYP2A7 (cytochrome P450 family 2 subfamily A member 7)
- NUP210L (nucleoporin 210 like)
- ALDH3A1 (aldehyde dehydrogenase 3 family member A1)
- ACOT2 (acyl-CoA thioesterase 2)
- NUP43 (nucleoporin 43)
- NUP58 (nucleoporin 58)
- CYP4F8 (cytochrome P450 family 4 subfamily F member 8)
- ACOT1 (acyl-CoA thioesterase 1)
- ACSL4 (acyl-CoA synthetase long chain family member 4)
- ECHS1 (enoyl-CoA hydratase, short chain 1)
- ACOX2 (acyl-CoA oxidase 2)
